protein carrier activity
Macaca mulatta, Gene Ontology annotations

Directly binding to a protein and delivering it either to an acceptor molecule or to a specific location.

Identifier: GO:0140597
Synonyms: protein carrier chaperone
Parent terms: is a molecular carrier activity
Child terms with annotated genes: membrane insertase activity (15); unfolded protein holdase activity (10); protein translocation chaperone activity (2); membrane protein dislocase activity (3); histone chaperone activity (14)
Aspect: molecular function
Evidence codes: IBA biological aspect of ancestor; IEA electronic annotation

Genes annotated directly (2):
- ANKRD13C (ankyrin repeat domain 13C): enables, IBA; IEA
- GET4 (guided entry of tail-anchored proteins factor 4): enables, IBA; IEA

Genes annotated directly: enables, IEA (14):
BAG6, CDON, CLU, CNTFR, CRLF1, DUSP16, GAS1, GET3, GPR45, PDCD2, PEX5, SCUBE2, WFS1, WRAP53

Genes annotated directly: contributes to, IEA (5):
IFT122, IFT140, IFT27, WDR19, WDR35

Further genes annotated to more specific terms (44):
- AIP (aryl hydrocarbon receptor interacting protein)
- ANP32E (acidic nuclear phosphoprotein 32 family member E)
- APLF (aprataxin and PNKP like factor)
- ASF1A (anti-silencing function 1A histone chaperone)
- ASF1B (anti-silencing function 1B histone chaperone)
- ATP13A1 (ATPase 13A1)
- BCAP29 (B cell receptor associated protein 29)
- BCAP31 (B cell receptor associated protein 31)
- CHAF1A (chromatin assembly factor 1 subunit A)
- COX18 (cytochrome c oxidase assembly factor COX18)
- DNAJB11 (DnaJ heat shock protein family (Hsp40) member B11)
- EMC1 (ER membrane protein complex subunit 1)
- EMC10 (ER membrane protein complex subunit 10)
- EMC2 (ER membrane protein complex subunit 2)
- EMC3 (ER membrane protein complex subunit 3)
- EMC4 (ER membrane protein complex subunit 4)
- EMC6 (ER membrane protein complex subunit 6)
- EMC7 (ER membrane protein complex subunit 7)
- EMC8 (ER membrane protein complex subunit 8)
- EMC9 (ER membrane protein complex subunit 9)
- HIRIP3 (HIRA interacting protein 3)
- IPO9 (importin 9)
- MMGT1 (membrane magnesium transporter 1)
- MTCH1 (mitochondrial carrier 1)
- MTCH2 (mitochondrial carrier 2)
- MYD88 (MYD88 innate immune signal transduction adaptor)
- NASP (nuclear autoantigenic sperm protein)
- OXA1L (OXA1L mitochondrial inner membrane protein)
- PEX1 (peroxisomal biogenesis factor 1)
- PEX6 (peroxisomal biogenesis factor 6)
- PFDN1 (prefoldin subunit 1)
- PFDN2 (prefoldin subunit 2)
- PFDN4 (prefoldin subunit 4)
- PFDN5 (prefoldin subunit 5)
- PFDN6 (prefoldin subunit 6)
- PRDM12 (PR/SET domain 12)
- SMARCAD1 (SWI/SNF-related, matrix-associated actin-dependent regulator of chromatin, subfamily a, containing DEAD/H box 1)
- SPTY2D1 (SPT2 chromatin protein domain containing 1)
- SUPT16H (SPT16 homolog, facilitates chromatin remodeling subunit)
- TIMM10 (translocase of inner mitochondrial membrane 10)
- TIMM10B (translocase of inner mitochondrial membrane 10B)
- TIMM22 (translocase of inner mitochondrial membrane 22)
- TTC1 (tetratricopeptide repeat domain 1)
- VPS72 (vacuolar protein sorting 72 homolog)
